# negative regulation of dendritic cell apoptotic process (GO:2000669)

Organism: Rattus norvegicus
Source: miEAA, GO Annotations indirect mature

microRNAs (5):
- rno-miR-1-3p
- rno-miR-15b-5p
- rno-miR-16-5p
- rno-miR-34a-5p
- rno-miR-98-5p
